# Granulocyte macrophage colony-stimulating factor receptor complex

Organism: Homo sapiens
Source: Enrichr library Jensen COMPARTMENTS
Set type: proteins located in a subcellular compartment
Resource: http://compartments.jensenlab.org/

Genes (42):
- BANF1 (barrier to autointegration nuclear assembly factor 1)
- BCL2L1 (BCL2 like 1)
- C5AR1 (complement C5a receptor 1)
- CBFA2T3 (CBFA2/RUNX1 partner transcriptional co-repressor 3)
- CD33 (CD33 molecule)
- CRLF2 (cytokine receptor like factor 2)
- CSF1R (colony stimulating factor 1 receptor)
- CSF2 (colony stimulating factor 2)
- CSF2RA (colony stimulating factor 2 receptor subunit alpha)
- CSF2RB (colony stimulating factor 2 receptor subunit beta)
- CSF3 (colony stimulating factor 3)
- DFFB (DNA fragmentation factor subunit beta)
- ETS2 (ETS proto-oncogene 2, transcription factor)
- FCAR (Fc alpha receptor)
- FCGR1A (Fc gamma receptor Ia)
- FERMT3 (FERM domain containing kindlin 3)
- FLT3 (fms related receptor tyrosine kinase 3)
- FLT3LG (fms related receptor tyrosine kinase 3 ligand)
- GAB2 (GRB2 associated binding protein 2)
- GRAP (GRB2 related adaptor protein)
- HNRNPL (heterogeneous nuclear ribonucleoprotein L)
- IL3 (interleukin 3)
- IL4 (interleukin 4)
- IL5 (interleukin 5)
- IL9 (interleukin 9)
- IRF8 (interferon regulatory factor 8)
- ITGAE (integrin subunit alpha E)
- ITSN2 (intersectin 2)
- JAK2 (Janus kinase 2)
- LAIR1 (leukocyte associated immunoglobulin like receptor 1)
- MAPK3 (mitogen-activated protein kinase 3)
- PAM16 (presequence translocase associated motor 16)
- RGMA (repulsive guidance molecule BMP co-receptor a)
- SDC2 (syndecan 2)
- SIN3A (SIN3 transcription regulator family member A)
- SPI1 (Spi-1 proto-oncogene)
- STAT5A (signal transducer and activator of transcription 5A)
- STAT5B (signal transducer and activator of transcription 5B)
- TNC (tenascin C)
- TSLP (thymic stromal lymphopoietin)
- TYROBP (transmembrane immune signaling adaptor TYROBP)
- UPF1 (UPF1 RNA helicase and ATPase)
